Organism: Homo sapiens
Source: miEAA, miRPathDB GO Biological process mature

microRNAs (1):
- hsa-miR-605-3p

microRNA set: regulation of interleukin-5 production
